Relations of Homo sapiens GAL3ST3 in curated interaction databases, through Pathway Commons

GAL3ST3 interacts with ONECUT1 (BIND) [PMID 14988562]; RHBDD2 (IntAct/BioGRID) [PMID 32296183].